Organism: Saccharomyces cerevisiae S288C
Source: Saccharomyces Genome Database phenotype annotations

Genes whose perturbation gives this phenotype (1):
- PCK1 (phosphoenolpyruvate carboxykinase PCK1): overexpression, classical genetics PMID:32104690

Phenotype: chemical compound accumulation: decreased (lactate)
Parent terms: is a chemical compound accumulation: decreased
